# Hyperprolactinemia

Organism: Homo sapiens
Source: Comparative Toxicogenomics Database

Marker or mechanism genes (6):
- DRD2 (dopamine receptor D2): PMID 15286066, 19339912
- GAD1 (glutamate decarboxylase 1): PMID 7138674
- GNRH1 (gonadotropin releasing hormone 1): PMID 2204052
- LHB (luteinizing hormone subunit beta): PMID 6770916
- PRL (prolactin): PMID 17303669, 2880862, 2948424, 4001434
- PRLR (prolactin receptor): OMIM 615555

Identifier: MESH:D006966
